# transcriptionally active chromatin (GO:0035327)

Organism: Caenorhabditis elegans
Source: WormEnrichr library GO Cellular Component AutoRIF Predicted zscore
Set type: genes predicted for the term from their co-expression with genes already linked to it

Genes (200):
adr-1, afd-1, ama-1, ani-1, apc-17, arid-1, aspm-1, atg-2, atm-1, attf-2, attf-3, baz-2, bet-1, bet-2, bltp-2, bmk-1, C06B8.7, C35E7.5, C52B9.8, capg-1, cbp-1, ccar-1, cdh-4, cec-8, chd-1,
chd-7, cht-1, cip-2A, citk-1, citk-2, cmtr-1, cnt-2, cpsf-1, cyk-4, dcr-1, denn-4, depd-5, dhc-1, din-1, dlgr-1, dnc-1, dpy-21, dpy-22, dpy-26, dpy-27, dpy-28, ebax-1, eel-1, emb-4, emb-5,
epg-5, epg-7, epi-1, evl-14, F10G7.10, F16B12.6, F39C12.1, F44F1.6, F46H5.4, F48E8.4, F53H1.4, F54B3.1, F55F10.1, fcd-2, gcn-2, gei-4, gei-8, gex-2, H05C05.1, H12I13.1, hcp-1, hcp-2, hcp-6, hecd-1, him-1,
his-48, his-59, his-60, his-61, his-63, his-64, his-66, hrpr-1, hrpu-2, ints-3, inx-3, isw-1, lam-1, lam-2, lam-3, let-19, let-363, let-526, let-711, let-765, lin-12, lin-13, lin-15B, lin-38, lin-49,
lpd-3, lrk-1, lrp-2, magu-1, mask-1, mcd-1, mel-28, mes-4, met-1, mig-38, mrck-1, mtk-1, mtm-5, npp-10, npp-21, npp-3, npp-6, npp-8, nrd-1, pbrm-1, pcmd-1, phf-10, phf-15, pola-1, pole-1,
pop-1, ppm-1.D, ppm-1.G, pqe-1, pqn-41, pqn-65, pqn-80, pqn-87, pro-3, prp-8, rad-54.L2, rbc-2, rbr-2, rgr-1, rha-2, rig-4, rod-1, sam-10, sas-1, sas-7, sax-2, sax-3, scc-2, scc-3, sdc-1,
sdc-3, sel-2, set-16, set-2, set-26, sfa-1, sftb-1, sma-1, smc-3, smc-4, smk-1, smrd-1, snrp-200, soap-1, sop-3, spat-3, spc-1, spdl-1, spin-4, spr-4, spt-5, src-1, ssl-1, swsn-1, swsn-4,
swsn-7, T24B8.7, T28C6.7, taf-1, taf-3, tam-1, teg-4, ten-1, tftc-1, tmem-131, toe-1, top-2, trr-1, ubr-4, ubr-5, uggt-1, unc-40, utp-20, vps-13D, wnk-1, wshc-4, xrn-1, Y32H12A.8, Y60A3A.11, Y79H2A.3
